Organism: Homo sapiens
Source: miEAA, miRPathDB GO Biological process mature

microRNAs (15):
- hsa-miR-128-1-5p
- hsa-miR-138-5p
- hsa-miR-140-5p
- hsa-miR-199a-5p
- hsa-miR-203a-3p
- hsa-miR-21-5p
- hsa-miR-22-3p
- hsa-miR-31-5p
- hsa-miR-3618
- hsa-miR-422a
- hsa-miR-451a
- hsa-miR-624-3p
- hsa-miR-6740-5p
- hsa-miR-6774-3p
- hsa-miR-6881-5p

microRNA set: neural tube development
